Set: condensed chromosome, centromeric region (GO:0000779)
Species: Saccharomyces cerevisiae
Database: YeastEnrichr library GO Cellular Component 2018
Set type: genes annotated to a Gene Ontology cellular component

Genes (17):
- SPO13 (Spo13p)
- YCS4 (condensin subunit YCS4)
- NUP133 (Nup133p)
- NUF2 (kinetochore-associated Ndc80 complex subunit NUF2)
- SGO1 (Sgo1p)
- IPL1 (aurora kinase)
- CBF2 (Cbf2p)
- CSE4 (centromeric DNA-binding histone H3-like protein CSE4)
- REC8 (Rec8p)
- SCM3 (Scm3p)
- NDC80 (kinetochore-associated Ndc80 complex subunit NDC80)
- SPC24 (kinetochore-associated Ndc80 complex subunit SPC24)
- BUB1 (protein kinase BUB1)
- PPH22 (phosphoprotein phosphatase 2A catalytic subunit PPH22)
- SPC25 (kinetochore-associated Ndc80 complex subunit SPC25)
- RTS1 (protein phosphatase 2A regulatory subunit RTS1)
- MIF2 (Mif2p)
